Organism: Macaca mulatta
Source: Gene Ontology annotations
Aspect: biological process
Evidence codes: IBA biological aspect of ancestor; IEA electronic annotation

Genes annotated directly (6):
- GNAQ (G protein subunit alpha q): involved in, IEA
- HTR1B (5-hydroxytryptamine receptor 1B): involved in, IEA
- HTR2A (5-hydroxytryptamine receptor 2A): involved in, IBA; IEA
- HTR2B (5-hydroxytryptamine receptor 2B): involved in, IBA; IEA
- HTR2C (5-hydroxytryptamine receptor 2C): involved in, IBA; IEA
- PLCB3 (phospholipase C beta 3): involved in, IEA

GO term: phospholipase C-activating serotonin receptor signaling pathway
A phospholipase C-activating receptor G protein-coupled receptor signaling pathway initiated by serotonin binding to its receptor on the surface of a target cell, and ending with the regulation of a downstream cellular process, e.g. transcription.
Identifier: GO:0007208
Parent terms: is a phospholipase C-activating G protein-coupled receptor signaling pathway; is a G protein-coupled serotonin receptor signaling pathway
